MAPKAPK5 (MAPK activated protein kinase 5)
Homo sapiens, KEA3, prePPI library

Content: binding partners predicted by PrePPI

Interacting proteins (491):
CAMKV, TRIM28, GYS1, MYLK2, DAPK1, PRKD2, HIPK3, CDK15, CCND1, ABL2, STK38L, ARAF, RIOK1, ZNF282, HSPA4, STK31, SCYL2, PHKG1, MAPK12, CSNK1G1, BMPR2, PRKCQ, MAP3K20, MAP3K14, MAST2,
NEK11, UHMK1, STK17A, CDC42BPA, PDPK2P, SGK2, MAP3K21, POMK, EFCAB7, CLK4, ROCK2, ANKRD13C, PRKAA1, FEM1A, GRK3, PRKG2, PRKDC, KALRN, PTK2, RPS6KB1, GRK7, DDR1, ANKRD49, CHUK, ANKRD17,
EEF2K, EIF4EBP1, ANKRD16, CAMK2A, SUMO2, AKT2, IRAK2, DYRK1A, STK17B, ACVR1, MMS19, CASK, PRP4K, RIOK3, PIM2, PKN2, ANKMY2, SRPK2, TAF5, CSNK2A1, AURKB, EIF2AK1, PIK3R4, BRSK2, RPS6KA1,
APP, MAP3K4, PHIP, RAF1, CCNT1, NRBP2, PLA2G4A, RPS6KL1, CLK3, GRK2, LIMK2, PAK3, STK3, ACVR1C, DAPK2, SIK1, PAK4, PSKH1, CSTF1, TBCK, TGFBR2, CDK12, COQ8A, BLK, MAPK6,
LMTK1, RBBP4, AURKA, PRKAG1, ZNF576, HIPK2, MAP4K2, IRAK1, CDC42BPG, AKT3, CAMK1D, DYRK1B, EPHA10, CAMK2B, INSR, MAPKAPK5, AURKC, CDK18, IGF1R, RIPK2, YWHAZ, EIF2AK2, TSSK3, SIK2, BRAF,
RPS6KA6, MAP3K1, NEDD1, CDK2, PRKG1, CCNH, PRKAR2B, TTBK1, CDK9, PTPN11, CDK16, AAAS, GTF2B, NEK1, CDK13, NEK5, CUL1, MAPK3, LRRK1, TAB1, EML4, MAP3K19, CHEK1, TP53RK, STK36,
FGFR4, EPHB1, NEK7, ILK, GUCY2C, CAMK1, CSNK1A1, RYK, JUN, PIM3, PRKAA2, DYRK4, GSK3B, MAP3K6, NLK, MARK4, MELK, MKNK2, PDGFRB, MAP2K3, CDK8, CDK7, CDK6, CCNE1, CUL3,
MAP3K10, HIPK1, HDAC2, PKN3, SBK3, SRMS, GNAI3, NEK9, CDK1, STYK1, PRKCH, MINK1, MBP, TLK2, MAP2K7, MATK, TEC, TGFBR1, VRK1, AKT1, MAPKAPK3, ULK3, PAK5, BTK, CDC7,
RIPK1, PRKX, PDGFRA, SIK3, RPS6KA5, CCNG1, CDCA8, ERN2, NSMAF, CDK5R1, YWHAG, TEX14, RABL3, TESK2, MAPK14, YWHAQ, YES1, STK16, UTP18, PASK, MAP2K5, EPHA3, NEK3, CCNT2, GRB2,
EPHA6, MAP3K11, TRIB1, TBK1, STK11, GSK3A, COQ8B, MAPK7, WDR11, SKIC8, MAP3K3, MARK3, SGK3, PRKCD, PAXIP1, PAICS, MAPK4, JAK2, TAOK2, DAPK3, CDK14, MAP3K8, MAST3, WDR12, PHKG2,
ULK4, MAP4K4, BUB1B, SCYL3, CSNK1G2, PLK2, DIPK1A, MOS, RPS6KC1, STRADB, PRKCA, CCND3, MAP4K3, CDKL2, STK38, DHX9, TNIK, MYH11, EP300, MAP2K1, WDR33, EIF2AK3, SBK1, TESK1, CCNF,
MAP3K2, ULK2, PRKD1, PRKD3, GRK5, FYN, CDKL4, DCLK1, MARK2, CSNK2A2, LIMK1, CDK10, PAK6, PRKAB1, CDK17, CAMK4, ACVR2B, PDPK1, PRKCE, PRAG1, FES, WNK3, RBBP7, NUAK2, STK32B,
PBK, DSTYK, NIM1K, PXK, NUAK1, ABL1, MAP4K1, MOK, RIOK2, FER, TRIB3, STK40, BMPR1A, STRADA, CDKL3, HSPB1, ACAP2, CDC42BPB, MAPK8, STK4, CAB39, NEK2, KSR2, CSNK1D, LATS2,
CILK1, DYRK2, TTK, TBC1D31, CSNK1G3, CHEK2, OXSR1, YWHAH, EPHA1, MAST1, PLK4, MAPK9, LYN, PKM, STAT1, SHC1, IKBKB, NUS1, CCNB1, ELAVL1, CAMKK2, NRBP1, MAP3K13, ITK, HSP90AA1,
STK24, MYLK3, PRKY, STRAP, JAK1, GRK6, CLK2, FRK, DDR2, PRKACB, RPS6KA4, TP53, KSR1, NFKBIZ, CDKL1, CSNK1A1L, MKNK1, CSNK2A3, LATS1, TLK1, RSKR, DCLK3, CAMK2D, CDK11A, BRF2,
PLK1, AMHR2, GRK4, CCNK, RPL13, MAPK11, STK33, STK32C, CCNA2, FGFR2, CDK11B, RIPK3, SCYL1, CDK4, PTK7, ULK1, SNRNP40, ACBD6, FGFR1, PDIK1L, MAPK1, WDR70, MAPK13, TAOK1, STK26,
PRKCB, PRKACA, PKN1, RPS6KA3, TARS1, PRKAR2A, MAP3K9, NEK6, STK25, STK39, CIT, DCLK2, GNAI2, RPS6KA2, MAPKAPK2, MAP4K5, ATG16L1, PAK2, VRK3, PAK1, PKMYT1, PTK2B, MASTL, CDK20, RET,
TSSK6, BRCA1, LSR, GRK1, NPR1, YWHAE, EGFR, ERN1, SRPK1, FGFR3, TAOK3, MAP3K12, DMPK, IRAK4, HSPB2, CDK5, ATF2, CLK1, STK35, GNAS, AGAP1, ATM, SRC, MAP3K7, BUB1,
EIF4E, YWHAB, HIPK4, KIT, GNB1, GNAL, CAMKK1, NEK4, CSNK1E, JAK3, RPS6KB2, MAST4, GAK, SLK, PPP1R12A, MAK, MAP2K4, PTK6, TTBK2, ROR1, LMTK2, AAK1, PLK3, DYRK3, MAPK15,
ROCK1, CAMK2G, VRK2, EZR, PRKCZ, RAD23B, CCNQ, MAP2K2, PRKCI, HSP90AB1, MARK1, WEE1, SBK2, PRKACG, WNK1, PRKCG
